Organism: Homo sapiens
Source: MSigDB 2026.2.Hs, GO biological process

Members (18):
DHFR2 DHFRP1 MTHFD2L SHMT1 SLC46A1 MTHFD1L MTHFS MTHFD1 FOLR1 ALDH1L1 DHFR TYMS MTHFD2 GCH1 MTHFR SHMT2 ATIC FPGS

Gene set: GOBP_FOLIC_ACID_CONTAINING_COMPOUND_BIOSYNTHETIC_PROCESS
folic acid-containing compound biosynthetic process
Exact source: GO:0009396
